# Xeroderma pigmentosum, group F

Organism: Homo sapiens
Source: DisGeNET, all sources
Class: Congenital Abnormality

Score 0.3 or more (1):
ERCC4

Score 0.1 to 0.3 (1):
- ERCC1 (ERCC excision repair 1, endonuclease non-catalytic subunit)

Score below 0.1, mostly text-mined (6):
- ATR (ATR checkpoint kinase)
- RAD1 (RAD1 checkpoint DNA exonuclease)
- XPA (XPA, DNA damage recognition and repair factor)
- XPC (XPC complex subunit, DNA damage recognition and repair factor)
- XRCC1 (X-ray repair cross complementing 1)
- MUS81 (MUS81 structure-specific endonuclease subunit)

UMLS: C0268140
